Transcription factor: ZNF71 (zinc finger protein 71)
Species: Homo sapiens
Database: ChEA3, Enrichr query co-occurrence library
Content: the 300 genes that most often appear with the factor in gene lists submitted for enrichment analysis

Co-occurring genes (299):
EGR1, PXDN, POPDC1, PKN1, DPYSL2, NCOA3, HHAT, SMIM29, ZNF74, MRTFA, ZNF48, LRIG1, PTP4A3, BHLHE40, HOOK2, ZNF606, ZNF470, ZNF135, DDR2, ZSCAN18, PDPK1, MARCKSL1, POLR1G, PCDHGA5, CTDSP2,
FGFR1, NREP, ITM2C, SMAD3, SOX4, ZNF667, BCL2, MELTF, ARNT2, F2R, ZNF629, SERPINB8, TRAF3, DTNA, ZNF134, FEM1C, FRMD4A, FYN, IL32, GDF15, CHD6, DNPEP, SULF2, SBK1, PRKCSH,
FZD2, PGF, MTSS1, ZNF226, TNS1, ZNF175, NOL4L, GRB10, EFNA2, FZD9, NCAM1, LTBP3, ZNF362, ZNF503, JUN, PCBP4, GNPDA1, WIZ, ZNF649, ZNF549, FJX1, ZNF428, COL18A1, POLR2D, ZNF70,
GUCY1B1, TGFBR3, ADAMTS10, FN1, NFIA, MEGF8, ZFHX3, DBN1, LCOR, ZNF583, DIPK1B, NR2F2, UNC5B, ZNF607, ZNF627, ZNF623, JUNB, MVB12B, CCND1, ICAM1, DNMT3A, ZFP28, THRA, CELSR1, ZEB1,
DPYSL3, ZNF608, CXCR4, GPR161, NOTCH1, DLGAP4, NRSN2, BIN1, ZNF358, ZNF229, GSN, NPPC, GPSM1, ID3, TIMP3, ZNF160, ZNF329, PIGU, MECOM, SSBP4, VASH1, ARID1B, PTPRS, CDH19, ANTXR1,
ZNF467, FIZ1, ZIK1, DCHS1, ETS1, OBSCN, PATZ1, NEURL1, ARID3A, COLEC11, IGFBP5, MEX3A, CACNA1A, STMN1, ADGRA2, TOR4A, GLI2, SIRPA, EPHB2, ZFP30, HIC2, ZNF532, LIMCH1, ZNF8, ZFP82,
ZSCAN2, ZFP3, NID1, SATB1, ZNF331, ZNF382, ZNF385A, ZNF579, ZKSCAN7, ZNF772, ID1, TLE1, DDOST, RGMA, PIP5K1C, RHOB, ZNF569, ZNF827, ZNF320, NAV1, NPDC1, AUTS2, MLF2, ZNF35, PLXNA3,
MINK1, ZNF14, ZNF256, ZNF787, EEF1A2, KATNAL1, HSPB1, NFIX, PLXNB1, PDLIM7, NR2F1, HES4, MAPK11, CHST10, MAP4K4, FBN1, ABCA1, AHDC1, NRP1, LZTS1, GDF11, NPRL3, FOXP4, ZNF615, ZNF671,
EPB41L1, CD44, CD82, CCDC92, PLXNA1, TGFB1I1, EFNB3, MMD, OSER1, SOX11, KCTD17, LTBP1, NEURL1B, HBEGF, ZNF773, FANCA, BAZ2B, NINL, PDGFC, PLEKHO1, EPHA7, NOL6, FSCN1, DHX8, COL4A1,
RNASE12, ZBTB4, ZFP36L1, ZNF91, COL5A1, DAB2IP, THBS1, SOX12, FBF1, PRDM8, SIPA1L3, NR2F6, FXYD6, RFX3, ZNF764, KIAA1549L, CSRNP3, RIN2, PKIA, CALD1, GAS6, DLEC1, TPM1, PLEKHG1, WSB1,
CACNB1, ID2, AHRR, SALL2, CMBL, TUBA1A, ZNF180, ZNF324, ZNF614, BCL3, CBFA2T2, TGFB2, RALGDS, MLLT11, GNG11, COL6A1, TNRC6C, SMTN, BAALC, MLLT1, ZBTB47, ZNF793, DYRK1B, FLNC, CCND3,
MDK, CXCL10, DUSP4, NDRG4, ZNF711, MSRB3, HMGA2, MNT, H1-2, VCAN, TCF7L2, GRK5, ZNF528, ZNF573, ZNF83, ANXA11, TRIB3, NFIB, ZNF436, TTYH3, WASF3, QPRT, TMOD2, MRC2
